GO term: negative regulation of granuloma formation
Species: Mus musculus
Database: Gene Ontology annotations
Description: Any process that stops, prevents, or reduces the frequency, rate, or extent of granuloma formation.
Identifier: GO:0002632
Synonyms: down regulation of granuloma formation; down-regulation of granuloma formation; downregulation of granuloma formation
Parent terms: is a regulation of granuloma formation; is a negative regulation of chronic inflammatory response; is a negative regulation of immune effector process
Regulates: negatively regulates granuloma formation
Aspect: biological process
Evidence codes: NAS non-traceable author statement

Genes annotated directly (1):
- Tnfaip3 (tumor necrosis factor, alpha-induced protein 3): involved in, NAS PMID:18006655
